Organism: Xenopus tropicalis
Source: Alliance of Genome Resources disease annotations
Evidence codes: IEA electronic annotation

Associated genes (31):
- atp13a2 (ATPase cation transporting 13A2): implicated via orthology, IEA based on YPK9 (Sce)
- atp13a3 (ATPase type 13A3): implicated via orthology, IEA based on YPK9 (Sce)
- atp13a4 (ATPase type 13A4): implicated via orthology, IEA based on YPK9 (Sce)
- atp13a5 (ATPase type 13A5): implicated via orthology, IEA based on YPK9 (Sce)
- atp13a5l (ATPase type 13A5 like gene 1): implicated via orthology, IEA based on YPK9 (Sce)
- atp13al (ATPase type 13A like): implicated via orthology, IEA based on YPK9 (Sce)
- cln3 (ceroid-lipofuscinosis, neuronal 3): implicated via orthology, IEA based on cln-3.1 (Cel), cln-3.2 (Cel), cln-3.3 (Cel)
- cln6 (CLN6, transmembrane ER protein): implicated via orthology, IEA based on CLN6 (Hsa)
- ctsd (cathepsin D): implicated via orthology, IEA based on cathD (Dme)
- dnajc5 (DnaJ heat shock protein family (Hsp40) member C5): implicated via orthology, IEA based on dnj-14 (Cel)
- dnajc5b (DnaJ heat shock protein family (Hsp40) member C5 beta): implicated via orthology, IEA based on dnj-14 (Cel)
- dnajc5g (DnaJ heat shock protein family (Hsp40) member C5 gamma): implicated via orthology, IEA based on dnj-14 (Cel)
- LOC100487198 (protein spinster homolog 1): implicated via orthology, IEA based on spin (Dme)
- LOC100494846 (probable cation-transporting ATPase 13A5): implicated via orthology, IEA based on YPK9 (Sce)
- LOC101732336 (protein spinster homolog 1): implicated via orthology, IEA based on spin (Dme)
- LOC101733595 (protein spinster homolog 1-like): implicated via orthology, IEA based on spin (Dme)
- LOC101733630 (cathepsin D): implicated via orthology, IEA based on cathD (Dme)
- LOC101735147 (cathepsin D): implicated via orthology, IEA based on cathD (Dme)
- LOC105945923 (protein spinster homolog 1-like): implicated via orthology, IEA based on spin (Dme)
- LOC116406486 (probable cation-transporting ATPase 13A4): implicated via orthology, IEA based on YPK9 (Sce)
- LOC116408759 (protein spinster homolog 1-like): implicated via orthology, IEA based on spin (Dme)
- LOC116408760 (protein spinster homolog 1-like): implicated via orthology, IEA based on spin (Dme)
- LOC116409783 (protein spinster homolog 1-like): implicated via orthology, IEA based on spin (Dme)
- LOC613063 (cathepsin D-like): implicated via orthology, IEA based on cathD (Dme)
- napsa (napsin A aspartic peptidase): implicated via orthology, IEA based on cathD (Dme)
- ppt1 (palmitoyl-protein thioesterase 1): implicated via orthology, IEA based on ppt-1 (Cel)
- ppt2 (palmitoyl-protein thioesterase 2): implicated via orthology, IEA based on Ppt2 (Mmu)
- slc75a1 (solute carrier family 75 member 1): implicated via orthology, IEA based on YCR023C (Sce)
- sod2 (superoxide dismutase 2): implicated via orthology, IEA based on SOD2 (Hsa)
- spns1 (spinster homolog 1): implicated via orthology, IEA based on spin (Dme)
- spns2 (spinster homolog 2): implicated via orthology, IEA based on spin (Dme)

Further genes annotated to more specific terms (12):
tpp1, cln8, acvrl1, ctsf, mfsd8, clcn3, sbds, grn, clcn6, acvr1, cln5, LOC116410386

Disease: neuronal ceroid lipofuscinosis
A group of severe neurodegenerative diseases characterized by intracellular accumulation of autofluorescent wax-like lipid materials (CEROID; LIPOFUSCIN) in neurons. There are several subtypes based on mutations of the various genes, time of disease onset, and severity of the neurological defects such as progressive DEMENTIA; SEIZURES; and visual failure.
Identifier: DOID:14503
Synonyms: Batten Mayou Disease; Ceroid Storage Disease; hereditary ceroid lipofuscinosis; Kuf's disease; Kuf's disease autosomal recessive; Kuf's Diseases
Parent terms: is a Nervous System Heredodegenerative Disorders; is a lipid storage disease
Child terms with annotated genes: neuronal ceroid lipofuscinosis 15 (1); neuronal ceroid lipofuscinosis 4 (3); neuronal ceroid lipofuscinosis 1 (2); neuronal ceroid lipofuscinosis 7 (3); neuronal ceroid lipofuscinosis 8 (1); neuronal ceroid lipofuscinosis 8 northern epilepsy variant (1); neuronal ceroid lipofuscinosis 10 (5); neuronal ceroid lipofuscinosis 2 (1); neuronal ceroid lipofuscinosis 13 (1); neuronal ceroid lipofuscinosis 5 (1); neuronal ceroid lipofuscinosis 6A (1); neuronal ceroid lipofuscinosis 6B (1); neuronal ceroid lipofuscinosis 3 (5); neuronal ceroid lipofuscinosis 11 (1)
